Organism: Xenopus tropicalis
Source: Alliance of Genome Resources disease annotations
Evidence codes: IEA electronic annotation

Associated genes (1):
- scn3b (sodium channel, voltage gated, type III beta subunit): implicated via orthology, IEA based on SCN3B (Hsa), Scn3b (Mmu)

Disease: Brugada syndrome 7
A Brugada syndrome that has material basis in heterozygous mutation in the SCN3B gene on chromosome 11q24.
Identifier: DOID:0110224
Synonyms: BRGDA7; SCN3B-RELATED CONDITION
Parent terms: is a Brugada syndrome; is a familial atrial fibrillation; is a autosomal dominant disease
